# Roscovitine derivative 1

Organism: Homo sapiens
Source: DGIdb

Targets (5):
- CDK1 (cyclin dependent kinase 1): TTD
- CDK2 (cyclin dependent kinase 2): TTD
- CDK5 (cyclin dependent kinase 5): TTD
- CDK7 (cyclin dependent kinase 7): TTD
- CDK9 (cyclin dependent kinase 9): TTD
